Organism: Homo sapiens
Source: Enrichr library Rare Diseases GeneRIF ARCHS4 Predictions
Set type: genes associated with a disease
Resource: https://www.ncbi.nlm.nih.gov/gene/about-generif

Genes (200):
ABL1, ACIN1, ADAR, AHCTF1, AKT1, ANAPC2, ANKRD52, AP3D1, APH1A, ARAP1, ARHGAP35, ARHGEF11, ATXN1L, ATXN2L, ATXN7L3, BAG6, BAZ2A, BCL9L, BLTP2, CABIN1, CARM1, CCAR2, CDC42BPB, CHERP, CIC,
CLTC, CMTR1, CNOT1, CNOT3, CPSF7, CREBBP, CSDE1, CTDSP2, CTNNA1, CTNND1, DAG1, DCAF15, DDB1, DDX17, DDX42, DHX38, DIDO1, DLST, DNM2, DVL3, EEF2, EIF3B, EIF4B, EIF4G1, EP300,
EP400, ERF, ESYT2, EXOC7, FAM120A, FBRS, FBXL19, FLII, FLNA, GAK, GANAB, GATAD2A, GCN1, GLYR1, GPR107, GTF2I, GTF3C1, HCFC1, HDLBP, HIRA, HNRNPL, HNRNPU, HNRNPUL1, HTT, HUWE1,
IGF2R, ILF3, INCENP, INPPL1, INTS1, ISY1-RAB43, KDM2A, KDM3B, KDM5C, KHNYN, KHSRP, LARP1, LDB1, LENG8, LMNB1, LMNB2, MAML1, MARK2, MCL1, MCM3AP, MED13, MED13L, MED25, MINK1, MLEC,
MOGS, MTOR, MYH9, MYO9B, NACC1, NCOR2, NEURL4, NOP9, NOTCH2, NR2C2, NSD1, NUFIP2, NUMA1, NUP153, NUP205, NUP98, OSBP, PACSIN2, PBX2, PCNX1, PCNX3, PHRF1, PIP5K1A, PKD1P1, PLCG1,
PLXNB2, POLR2A, POM121, PPP4R3A, PRPF8, PRR12, PRRC2A, PRRC2B, PTBP1, RAB35, RAD23B, RALGAPB, RCC2, RCOR1, REXO1, RNF169, SBF1, SBNO2, SCAF1, SEC16A, SENP3, SEPTIN9, SF1, SFPQ, SIN3B,
SLC6A6, SMARCD2, SMCR8, SMG1, SMG5, SMG7, SNRNP200, SNRNP70, SP1, SP3, SRCAP, SRRM2, STRN, STRN4, SUPT6H, SYMPK, TAOK2, TCF20, TLN1, TM9SF3, TMEM63B, TNKS2, TRAPPC10, TRIM25, TRIM28,
TRIP12, TRRAP, U2AF2, UBA1, UBP1, UBQLN1, UBR4, UBR5, UBTF, ULK1, UPF1, USP19, USP24, USP32, WDR26, WNK1, XAB2, XPO1, ZC3H7B, ZDHHC20, ZDHHC5, ZNF217, ZNF592, ZNF664, ZSWIM8

Set: Peutz Jeghers syndrome
